Organism: Caenorhabditis elegans
Source: Alliance of Genome Resources curated wild-type expression

Genes expressed here (4):
- irk-2 (Inward rectifier potassium channel irk-1): (Nematoda Life Stage, in situ reporter) PMID:22281198
- smoc-1 (Thyroglobulin type-1 domain-containing protein): (larva Ce, in situ reporter) PMID:30518528; (adult Ce, in situ reporter) PMID:30518528
- efn-4 (Ephrin-4): (Nematoda Life Stage, in situ reporter) PMID:27035721
- pha-4 (Defective pharyngeal development protein 4): (Nematoda Life Stage, immunohistochemistry) PMID:9649499

Further genes annotated to more specific terms (2):
pax-1 pnc-1

Structure: pharyngeal-intestinal valve cell
cell that makes up the pharyngeal-intestinal valve.
Identifier: WBbt:0007848
Parent terms: is a epithelial cell; part of pharyngeal-intestinal valve
Child terms with annotated genes: vpi3V (1); vpi3D (1); vpi2V (1); vpi2DR (1); vpi2DL (1); vpi1 (2)
